GO term: oxidoreductase activity, acting on the CH-OH group of donors, oxygen as acceptor
Species: Candida parapsilosis CDC317
Database: Gene Ontology annotations
Description: Catalysis of an oxidation-reduction (redox) reaction in which a CH-OH group acts as a hydrogen or electron donor and reduces an oxygen molecule.
Identifier: GO:0016899
Parent terms: is a oxidoreductase activity, acting on CH-OH group of donors
Child terms with annotated genes: long-chain-alcohol oxidase activity (2)
Aspect: molecular function
Evidence codes: IEA electronic annotation

Genes annotated directly (1):
- ALO1 (D-arabinono-1,4-lactone oxidase): enables, IEA

Further genes annotated to more specific terms (2):
- CPAR2_204420 (uncharacterized protein)
- CPAR2_204430 (GMC family oxidoreductase)
